microRNA set: FARP1
Species: Homo sapiens
Database: miEAA, miRTarBase mature

microRNAs (5):
- hsa-let-7b-5p
- hsa-let-7f-5p
- hsa-miR-204-5p
- hsa-miR-124-3p
- hsa-miR-26b-5p
